# PAPAVERINE HYDROCHLORIDE

Organism: Homo sapiens
Source: DGIdb

Targets (6):
- AR (androgen receptor): DTC
- CASP6 (caspase 6): DTC
- CYP3A4 (cytochrome P450 family 3 subfamily A member 4): DTC
- HPGD (15-hydroxyprostaglandin dehydrogenase): DTC
- NFE2L2 (NFE2 like bZIP transcription factor 2): DTC
- USP1 (ubiquitin specific peptidase 1): DTC
